GO term: odorant binding
Species: Gallus gallus
Database: Gene Ontology annotations
Description: Binding to an odorant, any substance capable of stimulating the sense of smell.
Identifier: GO:0005549
Parent terms: is a binding
Aspect: molecular function
Evidence codes: IBA biological aspect of ancestor; IEA electronic annotation

Genes annotated directly (2):
- GPR148 (G protein-coupled receptor 148): enables, IBA
- GUCY2D (guanylate cyclase 2D, retinal): enables, IEA
